microRNA set: GO0005088 ras guanyl nucleotide exchange factor activity
Species: Mus musculus
Database: miEAA, miRWalk GO mature

microRNAs (13):
- mmu-miR-124-3p
- mmu-miR-149-5p
- mmu-miR-15a-5p
- mmu-miR-17-5p
- mmu-miR-181a-5p
- mmu-miR-190a-5p
- mmu-miR-19b-3p
- mmu-miR-26a-5p
- mmu-miR-297a-5p
- mmu-miR-301b-3p
- mmu-miR-340-5p
- mmu-miR-425-5p
- mmu-miR-758-3p
